GO term: histone chaperone activity
Species: Rattus norvegicus
Database: Gene Ontology annotations
Description: Binding to and carrying a histone or a histone complex to unload or deposit it as a nucleosome. The histone can be newly synthesized or result from nucleosome disassembly (either spontaneously, or by a histone chaperone).
Identifier: GO:0140713
Synonyms: histone carrier activity
Parent terms: is a protein carrier activity
Child terms with annotated genes: H3-H4 histone complex chaperone activity (1); H2A-H2B histone complex chaperone activity (2); ATP-dependent histone chaperone activity (3)
Aspect: molecular function
Evidence codes: IBA biological aspect of ancestor; IEA electronic annotation; ISO sequence orthology; ISS sequence or structural similarity

Genes annotated directly (6):
- Anp32e (acidic nuclear phosphoprotein 32 family member E): enables, ISS; ISO
- Ipo9 (importin 9): enables, IEA; ISO
- Nasp (nuclear autoantigenic sperm protein): enables, ISS; ISO
- Prdm12 (PR/SET domain 12): enables, IEA; ISO
- Spty2d1 (SPT2 chromatin protein domain containing 1): enables, IEA; ISO
- Vps72 (vacuolar protein sorting 72 homolog): enables, IBA; IEA; ISO

Genes annotated directly: enables, ISO (6):
- Ptma (prothymosin alpha)
- Aplf (aprataxin and PNKP like factor)
- Asf1b (anti-silencing function 1B histone chaperone)
- Nap1l1 (nucleosome assembly protein 1-like 1)
- Asf1a (anti-silencing function 1A histone chaperone)
- Jdp2 (Jun dimerization protein 2)

Further genes annotated to more specific terms (5):
Daxx, Hirip3, Myd88, Smarcad1, Supt16h
